DNA damage response
Candida dubliniensis CD36, Gene Ontology annotations

Any process that results in a change in state or activity of a cell (in terms of movement, secretion, enzyme production, gene expression, etc.) as a result of a stimulus indicating damage to its DNA from environmental insults or errors during metabolism.

Identifier: GO:0006974
Synonyms: cellular DNA damage response; cellular response to DNA damage stimulus; response to genotoxic stress
Parent terms: is a cellular response to stress
Child terms with annotated genes: DNA repair (80); DNA damage tolerance (7); signal transduction in response to DNA damage (15); DNA repair-dependent chromatin remodeling (2)
Aspect: biological process
Evidence codes: IEA electronic annotation

Genes annotated directly: acts upstream of or within, IEA (10):
- CD36_03070 (putative peptide hydrolase)
- CD36_06220 (chromatin-binding protein)
- CD36_60210 (ubiquitin-conjugating protein)
- CDC14 (phosphoprotein phosphatase)
- CSM3 (Csm3p)
- HHT2 (histone)
- HHT21 (Hht21p)
- HST3 (NAD-dependent histone deacetylase)
- RVS167 (amphiphysin)
- SGS1 (ATP-dependent DNA helicase)

Further genes annotated to more specific terms (94):
ADAEC, APN1, APN2, BDF1, BMH1, CD36_02230, CD36_05790, CD36_07090, CD36_09110, CD36_13030, CD36_16350, CD36_22560, CD36_22910, CD36_23130, CD36_25080, CD36_28600, CD36_28780, CD36_29920, CD36_34150, CD36_35075, CD36_35175, CD36_40520, CD36_42550, CD36_42580, CD36_42680,
CD36_45570, CD36_46480, CD36_50560, CD36_54400, CD36_60470, CD36_65610, CD36_70070, CD36_80760, CD36_82760, CD36_82950, CD36_84700, CD36_84980, CD36_86370, CD36_86500, CD36_87390, CD36_87540, CDC28, CDC45, CDC7, DDC1, DLH1, ESA1, ESC4, FPG1, GCN1,
GCN2, HTA1, HYS2, LIG4, MCM6, MEC1, MEC3, MMS21, MMS22, MPH1, MRE11, MSH4, NTG1, OGG1, PIF1, POL1, POL2, POL3, POL30, RAD1, RAD10, RAD14, RAD16, RAD18, RAD2,
RAD23, RAD32, RAD5, RAD50, RAD51, RAD52, RAD53, RAD57, RAD59, RAD7, REV3, RFC1, RFC2, RFC3, RFC4, RFC5, RNH35, SMC5, TEL1
